Relations of Homo sapiens TSKS in curated interaction databases, through Pathway Commons

TSKS interacts with AAGAB (BioGRID) [PMID 33961781]; ABL1 (IntAct) [PMID 17474147]; APP (BioGRID) [PMID 21832049]; ATXN7L3 (BioGRID) [PMID 33961781]; BLOC1S2 (IntAct/BioGRID) [PMID 28514442, 33961781]; CAVIN1 (IntAct/BioGRID) [PMID 28514442, 33961781]; CCDC85B (IntAct/BioGRID) [PMID 28514442]; COP1 (IntAct/BioGRID) [PMID 28514442, 33961781]; DTNBP1 (IntAct/BioGRID) [PMID 28514442, 33961781]; EXOC1 (IntAct/BioGRID) [PMID 28514442, 33961781]; EXOC7 (IntAct/BioGRID) [PMID 28514442, 33961781]; EXOSC3 (BioGRID) [PMID 33961781]; FAAP100 (IntAct/BioGRID) [PMID 28514442, 33961781]; FNTA (IntAct/BioGRID) [PMID 28514442, 33961781]; FYN (IntAct) [PMID 17474147]; GRB2 (IntAct) [PMID 17474147]; GSK3B (IntAct/BioGRID) [PMID 28514442]; H1-1 (IntAct/BioGRID) [PMID 30021884]; H1-2 (IntAct/BioGRID) [PMID 30021884]; H1-4 (IntAct/BioGRID) [PMID 30021884]; H1-5 (IntAct/BioGRID) [PMID 30021884]; KRT27 (IntAct/BioGRID) [PMID 32296183]; LHX3 (BioGRID) [PMID 33961781]; PGGT1B (IntAct/BioGRID) [PMID 28514442, 33961781]; POC1A (IntAct/BioGRID) [PMID 28514442, 33961781].
TSKS interacts with PPP1CA (IntAct/BioGRID) [PMID 19389623]; PRMT3 (IntAct/BioGRID) [PMID 28514442, 33961781]; RABGAP1 (IntAct/BioGRID) [PMID 28514442]; RGPD5 (IntAct/BioGRID) [PMID 28514442, 33961781]; RGPD6 (IntAct/BioGRID) [PMID 28514442, 33961781]; RGPD8 (IntAct/BioGRID) [PMID 28514442, 33961781]; SF3A1 (BioGRID) [PMID 22939629]; SF3A3 (BioGRID) [PMID 22939629]; SLAIN2 (BioGRID) [PMID 33961781]; SNAPIN (IntAct/BioGRID) [PMID 28514442, 33961781]; SPAG5 (IntAct/BioGRID) [PMID 28514442, 33961781]; TPM3 (IntAct/BioGRID) [PMID 32296183]; TRAF3 (IntAct/BioGRID) [PMID 28514442, 33961781]; TSSK1B (IntAct/BioGRID) [PMID 32296183]; TSSK2 (IntAct/BioGRID/HPRD) [PMID 15044604, 32296183]; USP10 (BioGRID) [PMID 22939629]; UTF1 (IntAct/BioGRID) [PMID 28514442, 33961781]; ZNF214 (BioGRID) [PMID 33961781].